# decreased Sertoli cell number

Organism: Mus musculus
Source: Mouse Genome Informatics, Mammalian Phenotype annotations of single-gene genotypes

decreased number of the supporting cells of the seminiferous tubules that create the blood-testes barrier and enable spermatogenesis

Genes whose perturbation gives this phenotype (14):
- Ar (androgen receptor): Ar<tm1Fcl>/Y PMID:17360365
- Bcl2l2 (BCL2-like 2): Bcl2l2<tm1Sco>/Bcl2l2<tm1Sco> PMID:9770502; Bcl2l2<Gt(ROSA)41Sor>/Bcl2l2<Gt(ROSA)41Sor> PMID:11420255
- Six5 (sine oculis-related homeobox 5): Six5<tm1Rdd>/Six5<tm1Rdd> PMID:15163633
- Kpna6 (karyopherin subunit alpha 6): Kpna6<Gt(AJ0609)Wtsi>/Kpna6<Gt(AJ0609)Wtsi> PMID:34473250; Kpna6<tm1Bdr>/Kpna6<tm1Bdr> PMID:34473250
- Fshb (follicle stimulating hormone beta): Fshb<tm1Zuk>/Fshb<tm1Zuk> PMID:11416011
- Ggnbp2 (gametogenetin binding protein 2): Ggnbp2<tm1Bbs>/Ggnbp2<tm1Bbs> PMID:28592902
- Cnot7 (CCR4-NOT transcription complex, subunit 7): Cnot7<tm1Jpr>/Cnot7<tm1Jpr> PMID:15199137
- Wfs1 (wolframin ER transmembrane glycoprotein): Wfs1<tm1Koks>/Wfs1<tm1Koks> PMID:19664290
- Acvr2a (activin receptor IIA): Acvr2a<tm1Zuk>/Acvr2a<tm1Zuk> PMID:11416011
- Alk (anaplastic lymphoma kinase): Alk<tm1.1Rhp>/Alk<tm1.1Rhp> PMID:25955180
- Slc4a2 (solute carrier family 4 (anion exchanger), member 2): Slc4a2<tm1Jmed>/Slc4a2<tm1Jmed> PMID:14673081
- Kctd13 (potassium channel tetramerisation domain containing 13): Kctd13<em1Djla>/Kctd13<em1Djla> PMID:36196997
- Galnt3 (polypeptide N-acetylgalactosaminyltransferase 3): Galnt3<tcal>/Galnt3<tcal> PMID:22912827
- Fshr (follicle stimulating hormone receptor): Fshr<tm1Saco>/Fshr<tm1Saco> PMID:11466221

Identifier: MP:0005250
Synonyms: decreased sertoli cell number; reduced Sertoli cell number; reduced sertoli cell number
Parent terms: is a abnormal Sertoli cell morphology
